# Erich5

Organism: Mus musculus
Source: miEAA, miRTarBase mature

microRNAs (18):
- mmu-miR-1192
- mmu-miR-129-1-3p
- mmu-miR-129-2-3p
- mmu-miR-149-5p
- mmu-miR-1896
- mmu-miR-1955-3p
- mmu-miR-3064-5p
- mmu-miR-3085-3p
- mmu-miR-3087-3p
- mmu-miR-3110-5p
- mmu-miR-335-3p
- mmu-miR-3470a
- mmu-miR-495-3p
- mmu-miR-5101
- mmu-miR-5123
- mmu-miR-5125
- mmu-miR-669b-5p
- mmu-miR-669g
